# 19861896-SuppTable1

Organism: Homo sapiens
Source: Harmonizome dataset GeneSigDB Published Gene Signatures
Set type: PubMedID
Association: gene-PubMedID associations by PubMedID of publication reporting gene signature
Measurement: association by data aggregation

Genes (383):
CDK5, SPIN2B, UBE2C, PCF11, RPL10, MT1F, NOVA1, MEGF6, TMCC2, NCAM2, NEURL1B, KLF4, CITED1, RPL10A, PIGU, ALDH7A1, FGD6, ELMO1, CDK2AP1, SPOCK2, EML2, CAMK2N1, CCN2, TOB1, CYP21A2,
CX3CL1, SLITRK2, PRKCD, SH3GL3, CCRL2, AGT, FOXM1, FGL2, BMPR1A, ZDHHC5, TUBA1A, SLC1A2, CCND1, EFEMP1, CUL7, ELAVL4, CLIC2, FOXO1, SCG3, FCGRT, CCL15, HYAL1, ALDOC, SP100, CALCOCO1,
TMEM176B, PRELP, TUBA3D, TNFRSF11B, ZMYM6, PRDX1, CAPN1, KIF16B, CDH2, PLAGL1, BAALC, HOXD13, TNC, IL6ST, SUPT5H, GPC6, MAGEA12, TNFAIP6, POLR1C, FGFR4, OLFML1, PSMD14, GHR, CASP9, MGMT,
APC2, PLA2R1, GSN, TGFBR3, APLNR, PHLDB2, LATS2, ANXA11, ST6GAL1, RANGAP1, TRIM26, IL27RA, AFAP1L1, MAPK8IP1, FZD7, MAP7, NCOA6, SLC26A2, CTNND2, ETV1, CRYAB, MT2A, PNP, ANXA4, PDE4B,
CRABP1, RGS16, NUDC, ABHD14B, TRIM22, POLE4, RRAS2, GPR153, EXOSC10, GJB2, GRIK3, S1PR3, NUSAP1, BBC3, DSCAM, RND2, IGFBP7, GPC3, PCOLCE, LAPTM4A, COL8A2, ENO2, PLEKHB1, PDGFD, PSRC1,
GAS7, TUBB3, CHI3L1, MMP2, NRCAM, SFRP2, PRDM2, MAD2L2, TUBB4A, MGLL, PPARGC1A, RGS13, SERPINA3, DNAJC6, STX12, THBS4, PRKCH, ZBTB18, GPX8, GPM6A, MT3, CPEB3, RASA3, GLI1, LAMB2,
LYPLAL1, MTOR, TEK, NCAM1, MYL12A, ADIRF, DCTD, TYRO3, TMEM109, ATP6V0A1, RAVER2, AP3M1, SPRR2C, LTBP2, APLN, MBTPS1, IFITM2, ZNF618, DDB2, PRORP, ITGA11, FYN, SCHIP1, CTSD, RARRES2,
C1orf21, VCL, IGFBP6, NEK6, FAM8A1, PLK1, ABHD12, FZD4, SULT1A4, ITM2B, EGFLAM, RREB1, ENTPD7, MT1H, SDC2, ANGPTL2, BRCA1, ANAPC16, CNTNAP1, MFHAS1, CCNG1, CCDC124, RAB31, EFEMP2, MLF1,
CERCAM, TSPAN13, DSP, AOX1, ABLIM1, HERPUD1, SPIN1, ASNS, LPAR6, PDGFRL, ALCAM, TWIST1, IGF1, GAD1, PRKACB, GDI1, ITGA10, FAM89B, GPM6B, GAS1, SCN3A, KCNQ2, CCN3, DLK1, TLE2,
SOX2-OT, RTN4RL1, CXXC5, GPR17, ARL4D, FZD1, TUBB4B, MAOB, SIPA1L1, SLC2A1, SOCS2, JAK2, ALDH2, ASTN1, TUBA4A, FBXL7, USP25, NTMT1, PIGB, CDA, OAT, ATF1, MAML2, DHRS3, NBN,
PCDH1, PTPRN, PKP2, TMEM185A, CNTN1, CYB5A, CMC2, KPNA4, BCAS1, PTPRZ1, DUSP22, PSAT1, EHD2, CDH3, TP53I11, RAMP1, MAL, CXCL14, IFITM3, BNIP3, FRZB, EIF5, LAMP2, TNFSF11, DNM1,
CCL2, MCU, AGER, SATB1, MFSD2A, LHX2, STMN1, ATAD1, IGSF11, MRGPRF, CHL1, ERBB3, TSPYL5, ARHGEF5, RETREG2, CDH1, ATP6V0B, PTTG1, MED4, HSPA8, PGM5, THY1, CTNNA2, EBF1, CDC42EP2,
EIF4EBP2, TNFAIP8, NID2, HLF, FABP7, SULT1A1, SRI, GUCY1A1, JAM2, THBS2, TNS2, FOLR1, MRPL34, ADORA2B, LDB1, FNDC3A, MYL9, PCLAF, PROCR, RPS6, PTPRU, PIGT, GCH1, RRAGD, JUP,
TSPAN4, TPPP3, RAB33A, LRMDA, PIK3C2B, MTCL3, TMEM64, TIMM10, BMP4, RALB, RALGDS, ITM2A, SMOX, HK1, DAXX, CA2, ZFC3H1, OGN, OMD, TCIM, GFAP, CYP11A1, SMAD4, LEPR, FREM1,
ECD, GOLM1, ACTN2, NUDT1, SORBS3, MYL12B, NET1, PSD3, RIPK1, SMARCD3, TPI1, SAPCD2, MARCKSL1, MAFG, SH3BP5, MGST1, DNAJC13, MCM7, SPRY2, H2AX, UPP1, CEP120, VENTX, HILPDA, HBEGF,
BMI1, DNASE1L3, NFATC3, NFE2L1, JAM3, CDH11, CLIP3, S1PR1

Study: PMID:19861896
Link: http://genesigdb.org/genesigdb/signaturedetail.jsp?signatureId=19861896-SuppTable1
